Organism: Homo sapiens
Source: Alliance of Genome Resources disease annotations
Evidence codes: IAGP association of genotype and phenotype; IEA electronic annotation

Associated genes (3):
- EEF1A1 (eukaryotic translation elongation factor 1 alpha 1): implicated via orthology, IEA based on TEF1 (Sce), TEF2 (Sce)
- EEF1A1P5 (eukaryotic translation elongation factor 1 alpha 1 pseudogene 5): implicated via orthology, IEA based on TEF1 (Sce), TEF2 (Sce)
- EEF1A2 (eukaryotic translation elongation factor 1 alpha 2): implicated via orthology, IEA based on TEF1 (Sce), TEF2 (Sce) | implicated, IAGP

Disease: developmental and epileptic encephalopathy 33
A developmental and epileptic encephalopathy characterized by onset in the first months of life of seizures and severe global developmental delay with impaired intellectual development and poor or absent speech that has material basis in heterozygous mutation in the EEF1A2 gene on chromosome 20q13.
Identifier: DOID:0080463
Synonyms: DEE33; early infantile epileptic encephalopathy 33; EIEE33
Parent terms: is a early infantile epileptic encephalopathy; is a autosomal dominant disease; is a developmental and epileptic encephalopathy
